Disease: megacolon
Species: Homo sapiens
Database: Alliance of Genome Resources disease annotations
Description: A colonic disease that is characterized by an abnormal dilation of the colon.
Identifier: DOID:11372
Synonyms: dilatation of colon
Parent terms: is a colonic disease
Child terms with annotated genes: Hirschsprung's disease (29)
Evidence codes: IEA electronic annotation

Associated genes (1):
- EDNRB (endothelin receptor type B): implicated via orthology, IEA based on Ednrb (Rno)

Further genes annotated to more specific terms (28):
HDAC8, KIFBP, PINK1, GSTM1, KIT, SOX10, STX1A, NTRK1, RMRP, ACHE, MPZ, GDNF, CD14, MED24, SHH, GSTT1, WNT8B, NRTN, ERBB2, ZEB2, IHH, GFRA1, AEBP2, ITGB1, EDN3,
NGFR, SLC2A1, RET
